NDOR1
Homo sapiens, Harmonizome dataset Pathway Commons Protein-Protein Interactions

NADPH dependent diflavin oxidoreductase 1. This gene encodes an NADPH-dependent diflavin reductase that contains both flavin mononucleotide (FMN) and flavin adenine dinucleotide (FAD) binding domains. The encoded protein catalyzes the transfer of electrons from NADPH through FAD and FMN cofactors to potential redox partners. Alternative splicing results in multiple transcript variants. [provided by RefSeq, Mar 2012] (NCBI Entrez Gene Database, 27158)

Link: http://www.ncbi.nlm.nih.gov/gene/27158
Set type: interacting protein
Association: protein-protein associations from low-throughput or high-throughput protein-protein interaction data
Measurement: association by data aggregation

Genes (8):
CYCS, DLG4, NUBP1, NUBP2, RNASEH2A, SETD3, SKIC2, UBC
